# pyrimidine-containing compound metabolic process

Organism: Dictyostelium discoideum
Source: Gene Ontology annotations
Aspect: biological process
Evidence codes: IEA electronic annotation

The chemical reactions and pathways involving a pyrimidine-containing compound, i.e. any compound that contains pyrimidine or a formal derivative thereof.

Genes annotated directly (1):
- cda (cytidine deaminase): involved in, IEA

Further genes annotated to more specific terms (29):
- ctps (CTP synthase)
- dak (deoxyadenosine kinase)
- DDB_G0267546 (hypothetical protein)
- DDB_G0268194 (dCTP deaminase)
- DDB_G0275001 (hypothetical protein)
- DDB_G0291478 (hypothetical protein)
- DDB_G0293580 (dCTP deaminase)
- dtymk (dTMP kinase)
- dut (dUTP diphosphatase)
- iunH (N-D-ribosylpurine ribohydrolase)
- mmsdh (methylmalonate-semialdehyde dehydrogenase)
- ndkC-1 (NDP kinase)
- ndkC-2 (NDP kinase)
- ndkM (NDP kinase)
- pyd1 (dihydropyrimidine dehydrogenase)
- pyd2 (pyrimidine hydrase)
- pyr1-3 (aspartate carbamoyltransferase)
- pyr4 (dihydroorotate dehydrogenase)
- pyr56 (UMP synthase)
- pyrK (UMP-CMP kinase)
- thyA (thymidylate synthase)
- thyB (calmodulin-binding protein)
- udkA (uridine kinase)
- udkB (uridine kinase)
- udkC (adenylate cyclase domain-containing protein)
- udkD (adenylate cyclase domain-containing protein)
- udpA (uridine phosphorylase)
- udpB (uridine phosphorylase)
- uprt (uracil phosphoribosyltransferase)

Identifier: GO:0072527
Synonyms: pyrimidine and derivative metabolic process; pyrimidine-containing compound metabolism
Parent terms: is a metabolic process
Child terms with annotated genes: pyrimidine nucleobase metabolic process (8); pyrimidine nucleoside metabolic process (7); pyrimidine nucleotide metabolic process (19); thiamine-containing compound metabolic process (2); pyrimidine-containing compound biosynthetic process (23); pyrimidine-containing compound catabolic process (9)
